Organism: Homo sapiens
Source: Harmonizome dataset Phosphosite Textmining Biological Term Annotations
Set type: biological term
Association: protein-biological term associations by occurrence of biological term in abstracts of publications describing phosphosite on protein
Measurement: association by text-mining

Genes (89):
KAT2A, GATA4, GRIN1, IRS1, STAT1, PAK1, VASP, CDK16, H3C14, MAPK8, SRC, LEPR, GYS1, CFL1, STK11, AKT1, ROCK2, DGKA, PRKACA, ACACA, LIMK2, OSBP, ATP5F1B, PLD2, TBC1D1,
CKM, INSR, CDKN1B, PRKAA2, CEBPA, NTRK1, MAPK9, PTK2B, PRKAA1, PRKCA, SHC1, DNM1L, CREB1, TRPC4, SLC9A3, MAPT, PLN, LRP6, APPL1, TP53, SP1, MAPK7, CAMK2B, ACACB, NEU3,
CTNNB1, UBTF, FOXO1, PPP1R12A, MAPK1, NOX4, H3C1, STAT5A, PRKCB, GSK3B, MAPK3, PRKCE, TGFBR2, LIMK1, AQP2, SNAPIN, STAT3, NPHS1, SMAD2, PRKCD, KRT8, GSK3A, PPP1R3F, PPARGC1A, CAMK2A,
GRIA1, PYGB, MARCKS, PDHA1, XBP1, RPS6KB1, PDX1, JAK2, ERBB2, NOS3, RYR2, IRS2, SYN1, F3

Gene set: diabetic
